Structure: LNd neuron
Species: Drosophila melanogaster
Database: Alliance of Genome Resources curated wild-type expression
Description: Lateral period-expressing neuron (LN) of the adult brain whose cell body is located in the dorsal-most cluster of LNs. There are six of these cells per hemisphere (Schubert et al., 2018; Ma et al., 2021). Initially all LNds follow the anterior optic tract (AOT) to the surface of the lateral horn (LH) (Schubert et al., 2018). These neurons project axons to the dorsal protocerebrum and terminate predominantly in the neuropil region close to the pars intercerebralis. These projections overlap with those of the DN neurons and many project contralaterally through the dorsal fusion commissure. These cells are a heterogeneous population with different combinations of cryptochrome (CRY), ion transport peptide (ITP) and neuropeptide F (sNPF) expression (Schubert et al., 2018). They are evening cells (Liang et al., 2016; Liang et al., 2017; Delventhal et al., 2019).
Identifier: FBbt:00004045
Synonyms: dorsal adult lateral neuron; dorsolateral neurons; LNd
Parent terms: is a LN period neuron; is a adult evening cell
Child terms with annotated genes: ITP and CRY expressing LNd neuron (1)

Genes expressed here (26):
- Pdf (Pigment-dispersing factor): (adult stage, in situ reporter) PMID:29424420; (adult stage, in situ reporter) PMID:18399544
- cry (cryptochrome): (adult stage, RNA in situ) PMID:18399544; (adult stage, in situ reporter) PMID:28781048; 6 more
- NPF (neuropeptide F): (adult stage, in situ reporter) PMID:21826659; (adult stage, in situ reporter) PMID:18399544; 2 more
- dysc (dyschronic): (adult stage, in situ reporter) PMID:22532808
- FMRFa (FMRFamide): (adult stage, in situ reporter) PMID:16856134
- ITP (Ion transport peptide): (adult stage, immunohistochemistry) PMID:25031396; (adult stage, immunohistochemistry) PMID:19565664
- tim (timeless): (pupal stage, in situ reporter) PMID:10842219; (pharate adult stage, in situ reporter) PMID:10842219; 12 more
- sNPF (short neuropeptide F precursor): (adult stage, immunohistochemistry) PMID:19565664
- Shaw (Shaker cognate w): (adult stage, immunohistochemistry) PMID:18509535
- qsm (quasimodo): (adult stage, in situ reporter) PMID:21530261
- cyc (cycle): (adult stage, in situ reporter) PMID:26041931
- cwo (clockwork orange): (adult stage, in situ reporter) PMID:18375860
- vri (vrille): (adult stage, immunohistochemistry) PMID:23010658; (adult stage, RNA in situ) PMID:10612401
- nmo (nemo): (adult stage, in situ reporter) PMID:21514156
- Gfrl (Glial cell line-derived neurotrophic family receptor-like): (adult stage, in situ reporter) PMID:31856635
- wake (wide awake): (adult stage, in situ reporter) PMID:24631345
- Clk (Clock): (adult stage, immunohistochemistry) PMID:19726650; (pharate adult stage P8, in situ reporter) PMID:26041931; 18 more
- Pdfr (Pigment-dispersing factor receptor): (adult stage, in situ reporter) PMID:19621061; (adult stage, in situ reporter) PMID:20394051; 2 more
- Pdp1 (PAR-domain protein 1): (adult stage, immunohistochemistry) PMID:19726650; (adult stage, immunohistochemistry) PMID:16407545; 1 more
- TrpA1 (Transient receptor potential cation channel A1): (adult stage, in situ reporter) PMID:24367706; (adult stage, in situ reporter) PMID:23595730
- per (period): (adult stage, immunohistochemistry) PMID:16176360; (adult stage, immunohistochemistry) PMID:16510731; 8 more
- dsx (doublesex): (adult stage, in situ reporter) PMID:31856635
- ChAT (Choline acetyltransferase): (adult stage, in situ reporter) PMID:19565664
- Mef2 (Myocyte enhancer factor 2): (adult stage, immunohistochemistry) PMID:20427646
- l(2)Mai179: (adult stage, in situ reporter) PMID:18399544
- Atx2 (Ataxin-2): (adult stage, immunohistochemistry) PMID:23687048
